# forskolin BOSS

Organism: Homo sapiens
Source: Enrichr library DSigDB
Set type: genes related to a drug: targets, kinase assay hits, perturbation signatures and literature links
Resource: http://tanlab.ucdenver.edu/DSigDB/DSigDBv1.0/

Genes (168):
ABCA1, ABCC10, ACP2, ADCY2, ADCY5, ADCY6, ADCY8, AGT, AHR, AKR1B1, ALDH7A1, APRT, AQP2, AQP5, AR, ATIC, ATP1B1, ATP8A2, AURKB, AVPR1A, BCL2, BDNF-AS, BRD2, CASP3, CAV3,
CBX8, CD52, CDH2, CDT1, CNR1, CPB1, CREB3L4, CRTC2, CSF2RA, CXXC1, CYGB, CYP11A1, CYP17A1, CYP19A1, CYP2C8, CYSLTR2, DDR2, DHFR, DRD3, DUSP8, EDN1, EGF, EGFR, EPHB2, EREG,
ERVW-1, ESR1, F9, FGF13, G6PC1, GCG, GCK, GFAP, GJA1, GLI1, GLI2, GLP1R, HDAC7, HERC2, HK1, HSD11B2, HSD3B1, IGFBP1, IGKV2D-29, IKZF1, IL10, IL1B, IL3, IL6, INS,
IRF6, ITPR3, KCNJ11, KCNQ1, KIT, KRIT1, KRT10, LEP, LGALS13, LIF, LIPE, MAP3K1, MAPK3, MC1R, MMP14, MMVP1, MPP2, MRGPRX1, MTG1, MZB1, NES, NGF, NONO, NR0B1, NR1I2,
NR3C1, NR4A1, NR5A1, NRG1, NSG1, OPTN, P2RY2, PCNA, PDE1B, PDE3B, PDE4A, PGR, PLB1, POLD4, POMC, POTEF, PPP1R12A, PPT1, PRDX2, PRL, PRNP, PRRT2, PRSS3, PTGER4, PTGS1,
PTH, PTK2B, RAP1A, RAPGEF3, RASGRF1, REG3A, RHO, RNASEH2A, RNY4, ROCK1, RUNX2, RXFP1, RXFP2, RYR1, S100A1, SGSM3, SLC12A2, SLC25A20, SLC4A4, SLC5A7, SLC9A7, SMARCA2, SPAG11A, SST, STAR,
STAT3, TACR2, TAOK1, TGM2, TNF, TNNC1, TNNI3, TNNT2, TP53, TYRP1, USO1, VASP, VDR, VEGFA, VIP, VTRNA1-1, YWHAG, ZRSR2
